Alpha Linolenic Acid and Linoleic Acid Metabolism
Mus musculus, PathWhiz, Enrichment Map gene sets

Identifier: PW000006
Note: members projected from human orthologs

Genes (4):
Elovl4 Elovl5 Fads1 Fads2
